IPO7 (Homo sapiens): relations recorded in curated interaction databases

IPO7 interacts with AAR2 (BioGRID) [PMID 28515276]; AIMP2 (BioGRID) [PMID 35546148]; AIRE (BioGRID) [PMID 20085707]; AKTIP (BioGRID) [PMID 27512140]; ANG (IntAct) [PMID 28777577]; ANLN (BioGRID) [PMID 31586073]; APEH (BioGRID) [PMID 22863883]; APP (IntAct) [PMID 30664241]; ARAF (BioGRID) [PMID 29777862]; ARHGAP24 (BioGRID) [PMID 36168627]; ASF1A (HPRD) [PMID 11470414]; ASF1B (HPRD) [PMID 11470414]; ASPM (IntAct/BioGRID) [PMID 26496610, 28436967]; ASXL1 (BioGRID) [PMID 32683582]; ATG16L1 (BioGRID) [PMID 37689310]; ATP6V1F (BioGRID) [PMID 35271311]; ATXN3 (BioGRID) [PMID 30455355]; AURKAIP1 (IntAct/BioGRID) [PMID 28514442, 33961781]; BAD (IntAct/BioGRID) [PMID 31980649]; BAP1 (BioGRID) [PMID 35446349]; BIRC3 (BioGRID) [PMID 30948266]; BRCA1 (BioGRID) [PMID 26831064]; BRD4 (BioGRID) [PMID 32416067]; BSG (BioGRID) [PMID 34709727]; BTNL9 (BioGRID) [PMID 33961781].
IPO7 interacts with C1orf115 (BioGRID) [PMID 33961781]; C1orf210 (BioGRID) [PMID 33961781]; C9orf78 (BioGRID) [PMID 35241646]; CA9 (BioGRID) [PMID 23181366]; CALCOCO2 (BioGRID) [PMID 33545068]; CAND1 (BioGRID) [PMID 22863883]; CAPZA2 (IntAct/BioGRID) [PMID 26496610]; CCDC8 (BioGRID) [PMID 24711643]; CCNF (BioGRID) [PMID 36114006]; CD274 (IntAct/BioGRID) [PMID 26186194, 28514442, 32941674, 33961781, 36376293]; CDC5L (IntAct/BioGRID) [PMID 20467437]; CDK2 (BioGRID) [PMID 21319273]; CDX1 (BioGRID) [PMID 33961781]; CDX2 (BioGRID) [PMID 35271311]; CENPA (BioGRID) [PMID 34079125]; CEP162 (IntAct/BioGRID) [PMID 26638075]; CEP19 (IntAct/BioGRID) [PMID 26638075]; CFTR (IntAct/BioGRID) [PMID 17110338, 26618866, 36012204]; CHMP4B (BioGRID) [PMID 31586073]; CHMP4C (BioGRID) [PMID 31586073]; CHRM3 (IntAct/BioGRID) [PMID 28514442]; CIT (BioGRID) [PMID 31586073]; COMTD1 (IntAct/BioGRID) [PMID 26186194, 28514442, 33961781]; COX8A (BioGRID) [PMID 34079125]; CREM (BioGRID) [PMID 35227662].
IPO7 interacts with CSAG1 (IntAct) [PMID 32761762]; CSAG2 (IntAct) [PMID 32761762]; CSAG3 (IntAct) [PMID 32761762]; CSNK1A1 (BioGRID) [PMID 27684187]; CTBP2 (BioGRID) [PMID 30585266]; CTIF (BioGRID) [PMID 29395067]; CUL3 (BioGRID) [PMID 35563538]; DCAF4 (BioGRID) [PMID 37689310]; DCPS (BioGRID) [PMID 29478914]; DCTN1 (IntAct/BioGRID) [PMID 26638075, 34079125]; DDRGK1 (BioGRID) [PMID 32807901]; DIRAS3 (BioGRID) [PMID 34079125]; DISC1 (IntAct) [PMID 31413325]; DNAJB7 (BioGRID) [PMID 33957083]; DNAJC1 (BioGRID) [PMID 33957083]; DNAJC15 (BioGRID) [PMID 33957083]; DNAJC19 (BioGRID) [PMID 33957083]; DNAJC2 (BioGRID) [PMID 33957083]; DUSP23 (BioGRID) [PMID 28675297]; DUSP5 (IntAct/BioGRID) [PMID 27880917, 28675297]; DYRK2 (IntAct) [PMID 32707033]; ECT2 (BioGRID) [PMID 31586073]; EDA (BioGRID) [PMID 26186194]; EFNB1 (BioGRID) [PMID 33961781]; EFTUD2 (BioGRID) [PMID 28515276].
IPO7 interacts with EGFR (BioGRID) [PMID 23956138, 25754235]; EIF3H (BioGRID) [PMID 35831314]; ELAC2 (BioGRID) [PMID 22863883]; EP300 (BioGRID) [PMID 33742100]; ESR2 (BioGRID) [PMID 29509190]; EZH2 (BioGRID) [PMID 27634302]; FAM174A (BioGRID) [PMID 33961781]; FAM234A (BioGRID) [PMID 33961781]; FAM43A (BioGRID) [PMID 33961781]; FAS (BioGRID) [PMID 34917906]; FBL (IntAct/BioGRID) [PMID 29568061, 34079125]; FBXO25 (BioGRID) [PMID 20473970]; FBXO6 (BioGRID) [PMID 22268729]; FBXW7 (BioGRID) [PMID 33658012]; FEZ1 (HPRD) [PMID 16484223]; FOXO1 (BioGRID) [PMID 36964488]; FZD10 (IntAct/BioGRID) [PMID 28514442, 33961781]; G3BP1 (BioGRID) [PMID 26777405]; GAS2L2 (BioGRID) [PMID 33961781]; GBF1 (BioGRID) [PMID 31519766]; GLI1 (BioGRID) [PMID 26085085]; GRB2 (IntAct) [PMID 12577067]; GRWD1 (BioGRID) [PMID 29991511, 35271311]; GSK3B (BioGRID) [PMID 30711629]; H1-0 (BioGRID/HPRD) [PMID 10228156, 35271311].
IPO7 interacts with H1-10 (BioGRID) [PMID 35271311]; H1-2 (BioGRID) [PMID 33961781]; H1-4 (BioGRID) [PMID 33961781]; H1-5 (BioGRID) [PMID 33961781]; H2BC14 (IntAct/BioGRID) [PMID 30021884]; H3C1 (BioGRID) [PMID 36089195]; H3C10 (BioGRID) [PMID 36089195]; H3C11 (BioGRID) [PMID 36089195]; H3C12 (BioGRID) [PMID 36089195]; H3C2 (BioGRID) [PMID 36089195]; H3C3 (BioGRID) [PMID 36089195]; H3C4 (BioGRID) [PMID 36089195]; H3C6 (BioGRID) [PMID 36089195]; H3C7 (BioGRID) [PMID 36089195]; H3C8 (BioGRID) [PMID 36089195]; HAPSTR1 (BioGRID) [PMID 35776542]; HARS1 (BioGRID) [PMID 22863883]; HDAC6 (IntAct/BioGRID) [PMID 26496610]; HECTD1 (BioGRID) [PMID 29511261]; HMGN1 (BioGRID) [PMID 33961781]; HNRNPH1 (BioGRID) [PMID 26760575]; HOXA10 (BioGRID) [PMID 35271311]; HP1BP3 (IntAct/BioGRID) [PMID 28514442, 33961781, 35271311]; HSP90AB1 (BioGRID) [PMID 26344197]; HSPA1L (BioGRID) [PMID 22863883].
IPO7 interacts with HSPA4L (BioGRID) [PMID 22863883]; HSPA5 (BioGRID) [PMID 36042349]; HSPA8 (BioGRID) [PMID 26344197]; HSPB1 (BioGRID) [PMID 26344197]; HTR2C (IntAct/BioGRID) [PMID 28514442, 33961781]; HTRA4 (IntAct/BioGRID) [PMID 31470122]; HTT (IntAct/BioGRID) [PMID 25959826]; IFI16 (BioGRID) [PMID 25693804]; IGBP1 (BioGRID) [PMID 22939629]; IKBKG (IntAct) [PMID 14743216]; ILK (IntAct/BioGRID) [PMID 25852190]; IPO5 (BioGRID) [PMID 26344197]; IPO9 (BioGRID) [PMID 26344197]; IQGAP1 (BioGRID) [PMID 27684187]; KARS1 (BioGRID) [PMID 22863883]; KCNK3 (IntAct) [PMID 36012204]; KIF23 (BioGRID) [PMID 31586073]; KIR2DL4 (BioGRID) [PMID 33961781]; KLF15 (IntAct) [PMID 35016035]; KPNA2 (BioGRID) [PMID 35271311]; KPNB1 (IntAct/BioGRID/HPRD) [PMID 9214382, 10228156, 26496610, 35271311]; KRAS (BioGRID) [PMID 27684187]; LAPTM5 (BioGRID) [PMID 35842443]; LCA5 (IntAct/BioGRID) [PMID 26638075]; LGALS9 (BioGRID) [PMID 31995728].
IPO7 interacts with LIMA1 (IntAct/BioGRID) [PMID 26496610]; LIMS1 (IntAct/BioGRID) [PMID 23414517]; LINC01554 (BioGRID) [PMID 30809309]; LMBR1L (BioGRID) [PMID 31073040]; LRRC31 (BioGRID) [PMID 33005030]; LRRK2 (IntAct) [PMID 31046837]; MAD2L1 (IntAct/BioGRID) [PMID 26496610]; MAP1LC3B (BioGRID) [PMID 33545068]; MAP7 (BioGRID) [PMID 33961781]; MAPK6 (IntAct/BioGRID) [PMID 26972000]; MAPT (IntAct) [PMID 35063084]; MAST1 (IntAct/BioGRID) [PMID 32707033]; MBP (HPRD) [PMID 10523312]; MCM2 (BioGRID) [PMID 25963833]; MDM2 (BioGRID) [PMID 24798327]; METTL14 (BioGRID) [PMID 36597993]; METTL18 (BioGRID) [PMID 23349634]; MLNR (BioGRID) [PMID 33961781]; MPHOSPH10 (BioGRID) [PMID 26344197]; MRPL35 (BioGRID) [PMID 33961781]; MYC (IntAct/BioGRID) [PMID 17314511, 29467282]; NAP1L1 (BioGRID) [PMID 35271311]; NAP1L4 (BioGRID) [PMID 35271311]; NBR1 (BioGRID) [PMID 33545068]; NCBP3 (IntAct) [PMID 26382858].
IPO7 interacts with NDN (IntAct) [PMID 32529326]; NES (BioGRID) [PMID 35271311]; NFRKB (BioGRID) [PMID 22863883]; NOSIP (BioGRID) [PMID 36690276]; NPIPB6 (BioGRID) [PMID 33961781]; NR3C1 (BioGRID) [PMID 31182584]; NRP1 (BioGRID) [PMID 34709727]; NSA2 (BioGRID) [PMID 35271311]; NTRK1 (BioGRID) [PMID 25921289]; NUP107 (IntAct/BioGRID) [PMID 26496610]; NUP153 (IntAct/BioGRID) [PMID 26496610]; NUSAP1 (BioGRID) [PMID 26186194, 35271311]; P2RY6 (IntAct/BioGRID) [PMID 30833792]; PACC1 (IntAct/BioGRID) [PMID 28514442, 33961781]; PCNT (BioGRID) [PMID 34079125]; PFDN5 (BioGRID) [PMID 22863883]; PHB1 (BioGRID) [PMID 27025967]; PHLPP1 (BioGRID) [PMID 33397691]; PHYHD1 (BioGRID) [PMID 33961781]; PIH1D1 (BioGRID) [PMID 28515276]; PIK3IP1 (BioGRID) [PMID 33961781]; PIK3R1 (BioGRID) [PMID 26839216]; PLEKHA4 (BioGRID) [PMID 31091453]; PNKD (IntAct/BioGRID) [PMID 26186194, 28514442]; PPIG (BioGRID) [PMID 35831314].
IPO7 interacts with PPM1G (BioGRID) [PMID 26344197]; PPP6C (BioGRID) [PMID 27684187]; PRKAA2 (IntAct/BioGRID) [PMID 32707033]; PRNP (IntAct/BioGRID) [PMID 29791485]; PRPF8 (BioGRID) [PMID 28515276, 34079125]; PTEN (BioGRID) [PMID 31685992]; PTGER3 (IntAct/BioGRID) [PMID 26186194, 28514442, 33961781]; PTPN1 (BioGRID) [PMID 28675297]; PTPN21 (BioGRID) [PMID 28675297]; PTPRE (BioGRID) [PMID 27432908]; PTPRH (BioGRID) [PMID 28675297]; RAC1 (IntAct/BioGRID) [PMID 31980649]; RAD18 (BioGRID) [PMID 27377895]; RAF1 (IntAct/BioGRID) [PMID 36244648, 37045861]; RAN (BioGRID/HPRD) [PMID 9214382, 10944119, 11024021, 26344197, 35271311]; RANBP1 (BioGRID) [PMID 35271311]; RANGAP1 (BioGRID) [PMID 35271311]; RECQL4 (BioGRID) [PMID 29229926]; REPIN1 (BioGRID) [PMID 33961781]; RHBDF2 (BioGRID) [PMID 31177093]; RHOF (BioGRID) [PMID 31871319]; RIC3 (BioGRID) [PMID 26186194]; RICTOR (BioGRID) [PMID 35973513]; RIN3 (BioGRID) [PMID 32552912]; RIOK1 (BioGRID) [PMID 21081503].
IPO7 interacts with RNASEH2A (BioGRID) [PMID 22863883]; RND2 (BioGRID) [PMID 31871319]; RNF146 (BioGRID) [PMID 21825151]; RNF2 (BioGRID) [PMID 24457600]; RNF4 (BioGRID) [PMID 29180619]; RP2 (BioGRID) [PMID 26186194]; RPGRIP1 (IntAct/BioGRID) [PMID 26638075]; RPGRIP1L (IntAct/BioGRID) [PMID 26638075]; RPL15 (BioGRID) [PMID 33961781]; RPL18 (BioGRID) [PMID 33961781]; RPL19 (BioGRID) [PMID 35271311]; RPL23 (BioGRID) [PMID 35915257]; RPL23A (BioGRID/HPRD) [PMID 9687515, 11682607]; RPL31 (BioGRID) [PMID 34079125]; RPL35 (BioGRID) [PMID 33961781]; RPL36AL (BioGRID) [PMID 33961781]; RPL5 (HPRD) [PMID 9687515]; RPS6 (IntAct/BioGRID) [PMID 29568061, 33961781]; RPS6KA2 (IntAct/BioGRID) [PMID 31678930, 32707033]; RPS6KB2 (BioGRID) [PMID 25324306]; RPS7 (HPRD) [PMID 9687515]; RUFY1 (BioGRID) [PMID 36282215]; RYBP (IntAct) [PMID 34316702]; S1PR1 (BioGRID) [PMID 33961781]; SAFB2 (BioGRID) [PMID 35271311].
IPO7 interacts with SDC3 (BioGRID) [PMID 28675297]; SEC62 (BioGRID) [PMID 33961781]; SHC1 (IntAct/BioGRID) [PMID 31980649]; SIGLECL1 (IntAct/BioGRID) [PMID 28514442, 33961781]; SIRT7 (BioGRID) [PMID 22586326]; SLC25A1 (BioGRID) [PMID 27684187]; SLC25A3 (BioGRID) [PMID 26344197]; SLX4 (IntAct) [PMID 19596235]; SMAD1 (BioGRID) [PMID 27703004]; SMG7 (BioGRID) [PMID 29395067]; SNAI1 (BioGRID) [PMID 29331416]; SNCA (BioGRID) [PMID 36634849]; SOCS2 (BioGRID) [PMID 28883622]; SOX2 (IntAct/BioGRID) [PMID 23667531]; SPICE1 (IntAct/BioGRID) [PMID 26638075]; SQSTM1 (BioGRID) [PMID 33545068]; SRP19 (BioGRID/HPRD) [PMID 11682607]; SSX2IP (IntAct/BioGRID) [PMID 26638075]; STAU1 (BioGRID) [PMID 23125841, 30948266]; STIP1 (BioGRID) [PMID 33239621]; STK4 (IntAct) [PMID 23386615]; SYVN1 (BioGRID) [PMID 32738194]; TES (BioGRID) [PMID 28378594]; TFCP2 (BioGRID) [PMID 31501420]; THRA (BioGRID) [PMID 31319097].
IPO7 interacts with TIPARP (BioGRID) [PMID 35439318]; TLK1 (HPRD) [PMID 10523312]; TMEM126A (BioGRID) [PMID 33961781]; TMEM41B (BioGRID) [PMID 30352685]; TNFRSF1B (IntAct) [PMID 14743216]; TNFSF13B (IntAct/BioGRID) [PMID 26186194, 30833792]; TNPO1 (BioGRID) [PMID 22863883, 26344197]; TPST2 (BioGRID) [PMID 33961781]; TPTE (IntAct/BioGRID) [PMID 28330616]; TRADD (IntAct) [PMID 14743216]; TRAF6 (IntAct) [PMID 14743216]; TRIM14 (BioGRID) [PMID 29053956]; TRIM25 (BioGRID) [PMID 29117863]; TRIM28 (BioGRID) [PMID 35271311]; TRIM33 (BioGRID) [PMID 36261009]; TRIM67 (BioGRID) [PMID 36215168]; TRMT112 (BioGRID) [PMID 22863883]; TXNIP (BioGRID) [PMID 29378950]; UBC (BioGRID) [PMID 16196087]; UNK (BioGRID) [PMID 25737280]; USP49 (IntAct/BioGRID) [PMID 19615732]; UXS1 (IntAct/BioGRID) [PMID 28514442, 33961781]; VCAM1 (IntAct) [PMID 22623428]; VCP (BioGRID) [PMID 35562734]; VIRMA (BioGRID) [PMID 29507755].
IPO7 interacts with VPS16 (IntAct/BioGRID) [PMID 26496610]; VSIG2 (BioGRID) [PMID 26186194]; VTI1B (IntAct/BioGRID) [PMID 26186194, 28514442, 33961781]; WEE1 (BioGRID) [PMID 35271311]; WWOX (BioGRID) [PMID 30619736]; YAP1 (BioGRID) [PMID 31501420]; YWHAZ (IntAct/HPRD) [PMID 10455159, 15161933]; ZBTB38 (IntAct/BioGRID) [PMID 26186194, 28514442, 29490077, 33961781]; ZNF330 (BioGRID) [PMID 34079125]; ZNF598 (BioGRID) [PMID 28685749]; ZNF629 (BioGRID) [PMID 35271311]; ZNF768 (BioGRID) [PMID 35271311]; ZRANB1 (BioGRID) [PMID 35944360]; ZSCAN31 (BioGRID) [PMID 33961781].